microRNA set: RP11-121C2.2
Species: Homo sapiens
Database: miEAA, NPInter mature

microRNAs (1):
- hsa-miR-106a-3p
